Organism: Mus musculus
Source: miEAA, GO Annotations indirect mature

microRNAs (6):
- mmu-miR-1192
- mmu-miR-320-3p
- mmu-miR-329-3p
- mmu-miR-340-5p
- mmu-miR-362-3p
- mmu-miR-495-3p

microRNA set: A1 adenosine receptor binding (GO:0031686)
